Organism: Mus musculus
Source: Gene Ontology annotations
Aspect: molecular function
Evidence codes: IBA biological aspect of ancestor

Shown not to apply (1):
- Pm20d2 (peptidase M20 domain containing 2): enables, IBA

GO term: para-aminobenzoyl-glutamate hydrolase activity
Catalysis of the reaction: para-aminobenzoyl-glutamate + H2O = para-aminobenzoate + L-glutamate.
Identifier: GO:0071713
Parent terms: is a hydrolase activity, acting on carbon-nitrogen (but not peptide) bonds, in linear amides
